Organism: Homo sapiens
Source: Harmonizome dataset DISEASES Text-mining Gene-Disease Association Evidence Scores
Set type: disease
Association: gene-disease associations from automated text-mining of biomedical literature
Measurement: association by text-mining

Genes (27):
BLOC1S4 IL1RN MRAP ALPG ALPP ALPL UBA52 TNFRSF11A CYP21A2 SQSTM1 IL11 TNF BGLAP IDH2 RUNX2 TNC HLA-C IDH1 TBX1 CABIN1 PTH IL5 CD4 JUN PLG
PTGS2 VEGFA

Set: periostitis
